Organism: Homo sapiens
Source: Enrichr library ClinVar 2025
Set type: genes associated with a disease
Resource: https://www.ncbi.nlm.nih.gov/clinvar/

Genes (12):
CDKN1B CFTR CHEK2 CTNNA1 FBXO11 GNE MLH1 MSH2 MSH6 PMS2 RPS20 SMARCA4

Gene set: HEREDITARY NONPOLYPOSIS COLON CANCER
